Set: 17470200-Table4
Species: Homo sapiens
Database: Harmonizome dataset GeneSigDB Published Gene Signatures
Study: PMID:17470200
Link: http://genesigdb.org/genesigdb/signaturedetail.jsp?signatureId=17470200-Table4
Set type: PubMedID
Association: gene-PubMedID associations by PubMedID of publication reporting gene signature
Measurement: association by data aggregation

Genes (10):
- CSF1 (colony stimulating factor 1)
- GFPT2 (glutamine--fructose-6-phosphate transaminase 2)
- NFKBIE (NFKB inhibitor epsilon)
- VEGFC (vascular endothelial growth factor C)
- TNIP1 (TNFAIP3 interacting protein 1)
- BIRC3 (baculoviral IAP repeat containing 3)
- PTX3 (pentraxin 3)
- GEMIN7 (gem nuclear organelle associated protein 7)
- MAP2K3 (mitogen-activated protein kinase kinase 3)
- RB1CC1 (RB1 inducible coiled-coil 1)
